Cholestasis progressive familial intrahepatic 2
Homo sapiens, Enrichr library Rare Diseases AutoRIF ARCHS4 Predictions

Set type: genes associated with a disease
Resource: https://amp.pharm.mssm.edu/geneshot/

Genes (200):
UGT1A9, INHBC, GSTA1, CTNND1, NR1H4, TF, SERPINA7, AFM, HPX, GJB1, C5, CFI, HAO1, ASGR1, C4B_2, C4A, CYP2E1, ADH1A, GBP7, CYP8B1, MTARC2, BHMT, ITIH1, MTTP, CREB3L3,
ALDH4A1, CP, APOC1, AGXT2, ACOX2, F7, F13B, CPB2, PROS1, PCSK6, ARG1, ITIH3, ASGR2, HPR, UGT2B7, HPD, AKR1C4, DPYS, ADH1C, CFB, SLC22A7, GATM, PLG, C9, CYP2C9,
C4BPA, ITIH4, ABCG5, ALB, SERPINA4, SEC16B, SELENOP, AOX1, HYAL1, RRBP1, CYP2J2, SLC39A5, HABP2, RP11-407N17.3, C6, SERPINA11, ABCC6, CERS2, UGT2B10, ADH6, KHK, ENTPD5, EPHX1, SLC5A9, PRAP1,
CES2, BHMT2, PRODH2, ANGPTL3, SERPINA5, F5, RP11-903H12.5, SERPINC1, UGT2A3, HSD17B6, MTND4P20, GLYCTK, ORM2, FGG, SLC28A1, AKR7A3, VTN, KNG1, HPN, MGAT4B, ANG, GYS2, POR, C8A, SMLR1,
CES1, FTCD, F2, UGT2B4, ACSM2B, APOH, AGXT, GBA3, SLC38A3, CYP2D6, C2orf72, SLC2A2, NAT2, G6PC1, PAH, HP, CYP2C18, SLCO1B1, PON1, TMPRSS6, SLC22A1, MAT1A, RBP4, EHHADH, ABCG8,
PCK2, CYP2C8, CYP4F12, ACOT12, C3, APOB, F11, TMEM82, CYP4F2, F9, ABCC2, CFHR5, A1CF, BAAT, SERPINF2, ERBB3, ORM1, ACSM2A, APOC3, TMT1A, TDO2, ITIH2, RBP5, PCK1, GLUD1,
HGFAC, APOA2, HNF4A, AGT, PLGLB2, APOC4-APOC2, AMBP, HRG, CYP4A11, NR1I2, APOC2, C2, MLXIPL, SLC17A4, OTC, EPS8L2, RP11-400G3.5, ACSM5, FMO5, SEPHS2, SEMA4G, SERPIND1, UGT2B15, HGD, MST1P2,
C1orf115, RAB17, PROC, SLC27A2, UGT1A3, PLA2G12B, RNF128, SAA4, RP4-608O15.3, AHSG, MST1, C8B, SLC39A14, ABCB4, FGL1, SERPINA1, CYP2A6, FGA, FABP1, AADAC, UGT1A4, ATRN, MBL2, FGB, APOA5
